Organism: Canis lupus familiaris
Source: Gene Ontology annotations
Aspect: biological process
Evidence codes: IBA biological aspect of ancestor; IEA electronic annotation

Genes annotated directly (4):
- EGLN1 (egl-9 family hypoxia inducible factor 1): involved in, IBA
- EGLN2 (egl-9 family hypoxia inducible factor 2): involved in, IBA; IEA
- EGLN3 (egl-9 family hypoxia inducible factor 3): involved in, IBA
- SIGMAR1 (sigma non-opioid intracellular receptor 1): involved in, IBA; IEA

Genes annotated directly: involved in, IEA (5):
- NAE1 (NEDD8 activating enzyme E1 subunit 1)
- BAX (BCL2 associated X, apoptosis regulator)
- FAIM2
- KIF14 (kinesin family member 14)
- PINK1 (PTEN induced kinase 1)

Further genes annotated to more specific terms (62):
PRNP TNF CASP9 FZD9 UNC5B TGFB2 GSK3B CASP14 GSK3A MT-III TMBIM4 CASP6 IL27RA CITED1 NGF PRKCI ZFP91 SEMA3E PAWR DDIT3 NPPC HIF1A TOX3 PLXND1 NTF4
PRKN WNT1 SLC1A1 SOD2 TFAP2B BDNF VPS54 EN2 NTF3 FOXO3 ZPR1 CHL1 CTNNB1 POU4F1 NTRK1 SIX4 CASP3 FBXW7 PLA2G3 ISL1 FGF20 FOXB1 EN1 GDNF NDNF
CASP7 ATF4 LOC485601 PPT1 BBC3 MCL1 NFATC4 TMBIM1 HYOU1 FZD1 AGAP2 CRLF1

GO term: regulation of neuron apoptotic process
Any process that modulates the occurrence or rate of cell death by apoptotic process in neurons.
Identifier: GO:0043523
Synonyms: regulation of apoptosis of neuronal cells; regulation of apoptosis of neurons; regulation of neuron programmed cell death; regulation of neuronal cell programmed cell death; regulation of programmed cell death of neuronal cells; regulation of programmed cell death, neurons
Parent terms: is a regulation of apoptotic process
Regulates: regulates neuron apoptotic process
Child terms with annotated genes: negative regulation of neuron apoptotic process (47); positive regulation of neuron apoptotic process (20); regulation of oxidative stress-induced neuron intrinsic apoptotic signaling pathway (9); regulation of endoplasmic reticulum stress-induced neuron intrinsic apoptotic signaling pathway (2); regulation of motor neuron apoptotic process (3)
